Organism: Arabidopsis thaliana
Source: Plant Cistrome DAP-seq (O'Malley et al. 2016)
Assay: DAP-seq on native, methylated leaf genomic DNA
Peaks: 113
Target rule: peak summit from 1,000 bp upstream to 200 bp downstream of the gene start

Genes with a peak near their start (25):
AT1G15120, AT1G33170, AT1G80170, AT2G01023, AT2G20835, AT2G32550, AT3G41761, AT3G41979, AT4G14530, AT4G30390, AT4G33770, AT4G35710, AT5G10340, AT5G14590, AT5G14600, AT5G22580, AT5G33355, AT5G38760, AT5G59000, CCR1, GRF9, MEE51, MTHFR2, NAC019, SMU2

Regulon: GRF9 binding targets
Family: GRF
GEO sample: GSM1925321
